# Sap130

Organism: Mus musculus
Source: miEAA, TransmiR Transcription factors precursor

microRNAs (448):
mmu-mir-8106 mmu-let-7i mmu-mir-6345 mmu-mir-7022 mmu-mir-130b mmu-mir-1958 mmu-mir-7226 mmu-mir-7035 mmu-mir-6391 mmu-let-7g mmu-mir-7677 mmu-mir-6371 mmu-mir-7037 mmu-mir-6993 mmu-mir-1306 mmu-mir-1231 mmu-mir-7006 mmu-mir-7020 mmu-mir-3067 mmu-mir-7054 mmu-mir-5623 mmu-mir-8104 mmu-mir-1946b mmu-mir-6936 mmu-mir-1931
mmu-mir-7687 mmu-mir-8116 mmu-mir-7090 mmu-mir-6946 mmu-mir-7021 mmu-mir-8108 mmu-mir-1948 mmu-mir-6911 mmu-mir-7057 mmu-mir-1947 mmu-mir-6902 mmu-mir-6907 mmu-mir-301b mmu-mir-7053 mmu-mir-148a mmu-mir-7670 mmu-mir-3109 mmu-mir-212 mmu-mir-5625 mmu-mir-7667 mmu-mir-1929 mmu-mir-193a mmu-mir-7084 mmu-mir-678 mmu-mir-6984
mmu-mir-2861 mmu-mir-3058 mmu-mir-146b mmu-mir-3092 mmu-mir-7071 mmu-mir-1938 mmu-mir-6939 mmu-mir-7078 mmu-mir-12186 mmu-mir-1894 mmu-mir-6931 mmu-mir-3068 mmu-mir-148b mmu-mir-500 mmu-mir-26b mmu-mir-7082 mmu-mir-7664 mmu-mir-702 mmu-mir-6369 mmu-mir-425 mmu-mir-6908 mmu-mir-8097 mmu-mir-8101 mmu-mir-5622 mmu-mir-7073
mmu-mir-6516 mmu-mir-107 mmu-mir-6942 mmu-mir-335 mmu-mir-7666 mmu-mir-3057 mmu-mir-7033 mmu-mir-22 mmu-mir-3060 mmu-mir-744 mmu-mir-7077 mmu-mir-15a mmu-mir-7017 mmu-mir-3063 mmu-mir-7675 mmu-mir-3075 mmu-mir-5046 mmu-mir-3086 mmu-mir-12191 mmu-mir-6950 mmu-mir-700 mmu-mir-6975 mmu-mir-762 mmu-mir-3083b mmu-mir-7647
mmu-mir-706 mmu-mir-697 mmu-mir-7046 mmu-mir-7036b mmu-mir-3081 mmu-mir-7042 mmu-mir-3473e mmu-mir-7068 mmu-mir-12194 mmu-mir-12187 mmu-mir-3083 mmu-mir-708 mmu-mir-6935 mmu-mir-8107 mmu-mir-5627 mmu-mir-877 mmu-mir-6996 mmu-mir-7081 mmu-mir-6904 mmu-mir-7034 mmu-mir-7b mmu-mir-6951 mmu-mir-763 mmu-mir-6971 mmu-mir-5098
mmu-mir-6986 mmu-mir-5100 mmu-mir-1892 mmu-mir-3473f mmu-mir-5624 mmu-mir-30c-1 mmu-mir-1898 mmu-mir-6999 mmu-mir-7003 mmu-mir-7231 mmu-mir-7075 mmu-mir-7041 mmu-mir-7669 mmu-mir-7027 mmu-mir-7092 mmu-mir-6919 mmu-mir-301a mmu-mir-7009 mmu-mir-721 mmu-mir-3473d mmu-mir-103-2 mmu-mir-3087 mmu-mir-3097 mmu-mir-6769b mmu-mir-12188
mmu-mir-7002 mmu-mir-6909 mmu-mir-186 mmu-mir-6418 mmu-mir-6359 mmu-mir-8118 mmu-mir-103-1 mmu-mir-6947 mmu-mir-7235 mmu-mir-7085 mmu-mir-1943 mmu-mir-6914 mmu-mir-191 mmu-mir-8112 mmu-mir-1190 mmu-mir-93 mmu-mir-219a-1 mmu-mir-6968 mmu-mir-92a-1 mmu-mir-707 mmu-mir-6991 mmu-mir-6920 mmu-mir-7069 mmu-mir-1903 mmu-mir-6955
mmu-mir-5131 mmu-mir-3062 mmu-mir-6541 mmu-mir-3098 mmu-mir-7682 mmu-mir-124-3 mmu-mir-7039 mmu-mir-1955 mmu-mir-1930 mmu-mir-7059 mmu-mir-7028 mmu-mir-7061 mmu-mir-701 mmu-mir-7219 mmu-mir-5125 mmu-mir-7038 mmu-mir-7074 mmu-mir-6897 mmu-mir-6964 mmu-mir-1964 mmu-mir-7030 mmu-mir-6945 mmu-mir-719 mmu-mir-5710 mmu-mir-3572
mmu-mir-5121 mmu-mir-1934 mmu-mir-695 mmu-mir-705 mmu-mir-6913 mmu-mir-1960 mmu-mir-7070 mmu-mir-6963 mmu-mir-6987 mmu-mir-5116 mmu-mir-6965 mmu-mir-3084-2 mmu-mir-128-1 mmu-mir-132 mmu-mir-671 mmu-mir-12192 mmu-mir-12203 mmu-mir-7087 mmu-mir-185 mmu-mir-6960 mmu-mir-3618 mmu-mir-7045 mmu-mir-101b mmu-mir-5101 mmu-mir-7243
mmu-mir-7665 mmu-mir-6930 mmu-mir-8105 mmu-mir-5136 mmu-mir-6538 mmu-mir-3064 mmu-mir-7083 mmu-mir-207 mmu-mir-6943 mmu-mir-6940 mmu-mir-6933 mmu-mir-1904 mmu-mir-5104b mmu-mir-7065 mmu-mir-1927 mmu-mir-3082 mmu-mir-8114 mmu-mir-6998 mmu-mir-574 mmu-mir-106b mmu-mir-1249 mmu-mir-3077 mmu-mir-3069 mmu-mir-6992 mmu-mir-664
mmu-mir-12180 mmu-mir-872 mmu-mir-6997 mmu-mir-1893 mmu-mir-8093 mmu-mir-7088 mmu-mir-130a mmu-mir-1933 mmu-mir-6989 mmu-mir-6922 mmu-mir-5132 mmu-mir-7654 mmu-mir-6953 mmu-mir-16-2 mmu-mir-6958 mmu-mir-6970 mmu-mir-1932 mmu-mir-1843b mmu-mir-1967 mmu-mir-6912 mmu-mir-6954 mmu-mir-6925 mmu-mir-6539 mmu-mir-30e mmu-mir-18a
mmu-mir-7064 mmu-mir-7672 mmu-mir-3103 mmu-mir-7032 mmu-mir-6967-1 mmu-mir-7012 mmu-mir-3474 mmu-mir-1271 mmu-mir-339 mmu-mir-7118 mmu-mir-378a mmu-mir-23b mmu-mir-491 mmu-mir-6915 mmu-mir-7674 mmu-mir-342 mmu-mir-501 mmu-mir-6934 mmu-mir-343 mmu-mir-27b mmu-mir-3102 mmu-mir-7067 mmu-mir-6929 mmu-mir-362 mmu-mir-7578
mmu-mir-7015 mmu-mir-3104 mmu-mir-33 mmu-mir-7079 mmu-mir-7026 mmu-mir-153 mmu-mir-3971 mmu-mir-7116 mmu-mir-25 mmu-mir-718 mmu-mir-6948 mmu-mir-101c mmu-mir-19b-1 mmu-mir-6966 mmu-mir-6956 mmu-mir-6959 mmu-mir-6399 mmu-mir-6546 mmu-mir-149 mmu-mir-6952 mmu-mir-12185 mmu-mir-7063 mmu-mir-3473a mmu-mir-6900 mmu-mir-423
mmu-mir-340 mmu-mir-6916 mmu-mir-704 mmu-mir-5113 mmu-mir-24-1 mmu-mir-5621 mmu-mir-7024 mmu-mir-6988 mmu-mir-15b mmu-mir-6896 mmu-mir-7029 mmu-mir-6932 mmu-mir-6905 mmu-mir-8094 mmu-mir-3088 mmu-mir-3066 mmu-mir-760 mmu-mir-6407 mmu-mir-5618 mmu-mir-1951 mmu-mir-7008 mmu-mir-7049 mmu-mir-1291 mmu-mir-5616 mmu-mir-3112
mmu-mir-32 mmu-mir-7236 mmu-mir-5123 mmu-mir-26a-2 mmu-mir-7000 mmu-mir-3569 mmu-mir-693 mmu-mir-532 mmu-mir-210 mmu-mir-6898 mmu-mir-6374 mmu-mir-12197 mmu-mir-17 mmu-mir-6926 mmu-mir-16-1 mmu-mir-326 mmu-mir-1970b mmu-mir-3084-1 mmu-mir-140 mmu-mir-7a-1 mmu-mir-6979 mmu-mir-6976 mmu-mir-5122 mmu-mir-7036a mmu-mir-1982
mmu-mir-7089 mmu-mir-6917 mmu-mir-7237 mmu-mir-6967-2 mmu-mir-28a mmu-mir-6994 mmu-mir-6394 mmu-mir-26a-1 mmu-mir-7117 mmu-mir-1950 mmu-mir-203 mmu-mir-331 mmu-mir-7119 mmu-mir-7657 mmu-mir-203b mmu-mir-3091 mmu-mir-7661 mmu-mir-3960 mmu-mir-6973b mmu-mir-761 mmu-mir-3094 mmu-mir-7013 mmu-mir-3535 mmu-mir-7115 mmu-mir-188
mmu-mir-8098 mmu-mir-7031 mmu-mir-151 mmu-mir-1981 mmu-mir-5615-1 mmu-mir-7651 mmu-mir-1192 mmu-mir-320 mmu-mir-7663 mmu-mir-6944 mmu-mir-6921 mmu-mir-6962 mmu-mir-6995 mmu-mir-598 mmu-mir-345 mmu-mir-8102 mmu-mir-101a mmu-mir-5133 mmu-mir-20a mmu-mir-546 mmu-mir-7658 mmu-mir-7052 mmu-mir-1949 mmu-mir-709 mmu-mir-6403
mmu-mir-12201 mmu-mir-5619 mmu-mir-5114 mmu-mir-19a mmu-mir-687 mmu-mir-1936 mmu-mir-6928 mmu-mir-3076 mmu-mir-5134 mmu-mir-1843a mmu-mir-686 mmu-mir-12193 mmu-mir-1970c mmu-mir-7016 mmu-mir-219c mmu-mir-7019 mmu-mir-7650 mmu-mir-3101 mmu-mir-6977 mmu-mir-677 mmu-mir-7018 mmu-mir-879 mmu-mir-7659
